# actin filament bundle assembly

Organism: Gallus gallus
Source: Gene Ontology annotations
Aspect: biological process
Evidence codes: IBA biological aspect of ancestor; IEA electronic annotation

The assembly of actin filament bundles; actin filaments are on the same axis but may be oriented with the same or opposite polarities and may be packed with different levels of tightness.

Genes annotated directly (4):
- LIMA1 (LIM domain and actin binding 1): involved in, IBA; IEA
- PLS1 (plastin 1): involved in, IEA; IBA
- PLS3 (plastin 3): involved in, IEA; IBA
- FAM107A (family with sequence similarity 107 member A): involved in, IBA; IEA

Genes annotated directly: involved in, IBA (9):
A0A8V1A154, A0A8V1AAM6, AIF1L, BAIAP2, BAIAP2L1, BAIAP2L2, CALD1, FSCN2, LIMD2

Genes annotated directly: involved in, IEA (8):
ADD2 CORO1B EZR FSCN1 ILK LCP1 PARVA SWAP70

Further genes annotated to more specific terms (15):
- CUL3 (cullin 3)
- ESPN (espin)
- FHDC1 (FH2 domain containing 1)
- FMN1 (formin 1)
- FMN2 (formin 2)
- ITGB5 (integrin subunit beta 5)
- LOC107051449 (beta-arrestin-1)
- LUZP1 (leucine zipper protein 1)
- MYL9 (myosin, light chain 9, regulatory)
- PHACTR1 (phosphatase and actin regulator 1)
- RHOA (ras homolog family member A)
- SPIRE1 (spire type actin nucleation factor 1)
- SPIRE2 (spire-type actin nucleation factor 2)
- SRC (SRC proto-oncogene, non-receptor tyrosine kinase)
- TNFAIP1 (TNF alpha induced protein 1)

Identifier: GO:0051017
Parent terms: is a cellular component assembly; is a actin filament bundle organization
Child terms with annotated genes: contractile actin filament bundle assembly (10); parallel actin filament bundle assembly (5)
